# primary ciliary dyskinesia 34

Organism: Xenopus laevis
Source: Alliance of Genome Resources disease annotations
Evidence codes: IEA electronic annotation

A primary ciliary dyskinesia that is characterized by autosomal recessive inheritance with childhood onset of recurrent sinopulmonary infections and male infertility and has material basis in homozygous mutation in the DNAJB13 gene on chromosome 11q13.

Associated genes (1):
- dnajb13.S (DnaJ heat shock protein family (Hsp40) member B13 S homeolog): implicated via orthology, IEA based on DNAJB13 (Hsa)

Identifier: DOID:0110610
Synonyms: CILD34; CILIARY DYSKINESIA, PRIMARY, 34, WITHOUT SITUS INVERSUS
Parent terms: is a primary ciliary dyskinesia
